microRNA set: alpha-amylase activity (GO:0004556)
Species: Mus musculus
Database: miEAA, GO Annotations indirect mature

microRNAs (4):
mmu-miR-686, mmu-miR-712-5p, mmu-miR-470-5p, mmu-miR-3073a-5p
